Organism: Homo sapiens
Source: Probes & Drugs

Targets (7):
- AKR1B1 (aldo-keto reductase family 1 member B): biochemical pActivity 6.82
- CYP2C19 (cytochrome P450 family 2 subfamily C member 19): biochemical pActivity 5.6
- CYP2C9 (cytochrome P450 family 2 subfamily C member 9): biochemical pActivity 5.3
- PTGDR2 (prostaglandin D2 receptor 2): cellular pActivity 8.59
- PTGS1 (prostaglandin-endoperoxide synthase 1): biochemical pActivity 5.52
- PTGS2 (prostaglandin-endoperoxide synthase 2): biochemical pActivity 5.52
- SLC6A4 (solute carrier family 6 member 4): biochemical pActivity 5.7

Compound: AZ11665362
